# CUX2 (cut like homeobox 2)

Organism: Homo sapiens
Source: ChEA3 tissue library, lung
Content: genes co-expressed with the factor in samples of this tissue

Co-expressed genes (300):
MYB, DDX1, MYCN, SHISA7, SRL, CHRNB2, NBAS, RIMBP2, NMNAT2, TMPRSS3, SYT6, FOXN4, NEB, PPM1E, OR7E99P, CELF3, CACNA1B, CDKN1C, KIF1A, SKOR1, RSPO4, HCN3, POU2F3, NRXN2, AVIL,
ACTL6B, PEX5L, TP73, ASCL2, SCRT1, BSN, TMEM229A, DPYSL3, RP11-958N24.2, HOXC4, RP11-844P9.2, TLX1, GDAP1L1, IL17RB, AMER2, GPR12, RAB39A, KCNH4, DAZ2, MAP7D2, WASF1, NGB, VENTXP5, LRRC14B, SOHLH1,
IGSF9, NKAIN1, PTPRT, BRSK2, SLC35F4, RP11-350D17.3, RP11-555K2.2, ATP2B3, NMU, RIMS3, UBE2QL1, CERS6, CHRM4, CRHR2, RP11-640N20.6, PDX1, ATP1A3, CELSR3, RP11-83M16.4, HES6, RP4-604G5.3, DGKZ, UNC79, VWA5B2, SELENOV,
SCGB1D2, NHLH2, LHFPL4, STXBP5L, BMP7, KIF5A, TLCD3B, MNX1, CLRN3, RP11-763B22.7, ADAM22, HMX3, TAFA3, GRIK5, ANKRD13B, REC8, MAPK8IP2, SEMA6C, SYP, DCHS2, ARHGAP33, TUB, HPCA, JPH3, SLIT1,
GAL3ST3, MLXIP, TMEM179, KCNC1, B3GAT1, TENM4, GLB1L2, ATF5, DLGAP2, BMX, TATDN2P3, KIF5C, XKR7, ARHGAP32, WNK2, YBX1, SOWAHA, HOXA10, CHN2, DSCAML1, TMEM121B, CHD5, OPRD1, SLC7A14, RASD2,
ESPN, IRAG2, SPTBN4, CLSTN2, PSIP1, C2CD4C, GRM4, ARHGEF4, PSD2, NXPH4, MAPT, HOXD10, ACADSB, KRT40, EPHA8, CELSR2, SYN1, POU2AF2, CADPS, LINGO1, RP11-46I8.4, SLC38A8, PDZRN3, IGSF9B, HOXD3,
GNAT1, DEUP1, DSCAM, AC008069.2, TMEM178B, HOXA9, GDI1, CARMIL3, RCBTB1, MAZ, HS6ST3, HMX2, EML6, EN2, SV2B, MTUS2, ACTG1P22, ABCB10P1, POLE, PIDD1, CCDC177, EFNA3, INSM1, SCAMP5, RP11-834C11.12,
ART5, UNC13A, CCDC92B, SMG7, SACK1F, DGKI, SNX18P8, CYP4F32P, IGLVIVOR22-1, IL13RA1, USP28, NCAPD3, PTPN18, KDM4A, ELOVL2, AZGP1P1, RUNDC3A, RAB11FIP4, RGS8, SCHIP1, DPYSL5, MCM2, P2RX2, OR10S1, SCML2,
PCDH8, BTN1A1, PGBD5, RIMS4, ADGRL1, KCNQ4, NEU3, UGT8, ADARB2, NEFH, SLC18A1, KBTBD6, SNAP91, POU2F1, SNX18P14, PLEKHG5, SRRM3, MEX3A, FOXRED1, DLG2, ATP2B2, MGAM2, PRRT4, MPPED2, GLS2,
ATP4A, ABCG4, HSPA4L, GAREM2, TPRXL, ELAVL2, TNR, RIMS2, SARM1, CDH22, BX842568.2, YBX2, CDK5R2, SCG3, AP3B2, TAS1R1, FEV, DPY19L2P1, SEPTIN3, RP11-271K11.1, CLLU1, CHDH, KSR2, LPAL2, SCN3B,
KCNT1, DAZ4, PVALEF, CDX2, BEX1, CHRNA7, TECTA, TSHZ1, PPIP5K1, SCN8A, AC003682.17, VPS26B, NLGN4X, HOXD13, GPRIN1, PODXL2, PPM1D, FAM27E3, CRMP1, CSRNP3, TFDP1, KLHL14, DLGAP3, TBC1D29P, MTCO3P39,
RASSF6, BCL7A, CKMT1B, PDZD4, NT5DC2, TRAPPC13P1, ABCC13, BUB1P1, SV2A, CBFA2T3, DGKE, RP11-545A16.3, CNTFR, TMOD2, ATCAY, AC018641.7, KCNN2, SLC6A5, RP11-690G19.4, SLC4A8, PAX5, SCGB1D1, DRD5P2, NCAM1, GPR63
